Set: MP_ALBUMINURIA
Species: Mus musculus
Database: MSigDB 2026.2.Mm, Mammalian Phenotype Ontology
Description: presence of excess albumin in the urine
Exact source: MP:0002871

Members (62):
- Ace (angiotensin I converting enzyme)
- Actn4 (actinin alpha 4)
- Adipoq (adiponectin, C1Q and collagen domain containing)
- Alms1 (ALMS1, centrosome and basal body associated)
- Arfip2 (ARF interacting protein 2)
- Asb4 (ankyrin repeat and SOCS box-containing 4)
- B4galt1 (UDP-Gal:betaGlcNAc beta 1,4- galactosyltransferase, polypeptide 1)
- Bsg (basigin)
- C1galt1 (core 1 synthase, glycoprotein-N-acetylgalactosamine 3-beta-galactosyltransferase, 1)
- Ccdc198 (coiled-coil domain containing 198)
- Cd151 (CD151 antigen)
- Cd2ap (CD2-associated protein)
- Cd55 (CD55 molecule, decay accelerating factor for complement)
- Cfh (complement component factor h)
- Clic5 (chloride intracellular channel 5)
- Col4a1 (collagen, type IV, alpha 1)
- Col4a3 (collagen, type IV, alpha 3)
- Col4a4 (collagen, type IV, alpha 4)
- Col4a5 (collagen, type IV, alpha 5)
- Comt (catechol-O-methyltransferase)
- Crim1 (cysteine rich transmembrane BMP regulator 1)
- Cxcr3 (C-X-C motif chemokine receptor 3)
- Emcn (endomucin)
- Esr1 (estrogen receptor 1 (alpha))
- Fas (Fas cell surface death receptor)
- Galnt11 (polypeptide N-acetylgalactosaminyltransferase 11)
- Gas6 (growth arrest specific 6)
- Glis2 (GLIS family zinc finger 2)
- Gne (glucosamine (UDP-N-acetyl)-2-epimerase/N-acetylmannosamine kinase)
- Gprc5a (G protein-coupled receptor, family C, group 5, member A)
- Grm1 (glutamate receptor, metabotropic 1)
- Gt(ROSA)26Sor (gene trap ROSA 26, Philippe Soriano)
- Hprt1 (hypoxanthine phosphoribosyltransferase 1)
- Hpse2 (heparanase 2)
- Ifng (interferon gamma)
- Ins2 (insulin II)
- Itsn2 (intersectin 2)
- Lamb2 (laminin, beta 2)
- Lat (linker for activation of T cells)
- Lep (leptin)
- Lepr (leptin receptor)
- Lgmn (legumain)
- Lyn (Lyn proto-oncogene, Src family tyrosine kinase)
- Magi2 (membrane associated guanylate kinase, WW and PDZ domain containing 2)
- Mas1 (MAS1 proto-oncogene, G protein-coupled receptor)
- Mir204 (microRNA 204)
- Mpv17 (MpV17 mitochondrial inner membrane protein)
- Myh9 (myosin, heavy polypeptide 9, non-muscle)
- Myo1e (myosin IE)
- Myo9a (myosin IXa)
- Nos3 (nitric oxide synthase 3, endothelial cell)
- Nphs1 (nephrosis 1, nephrin)
- Nphs2 (nephrosis 2, podocin)
- Pdgfb (platelet derived growth factor subunit B)
- Pdss2 (prenyl (solanesyl) diphosphate synthase, subunit 2)
- Rhpn1 (rhophilin, Rho GTPase binding protein 1)
- Scarb2 (scavenger receptor class B, member 2)
- Smarcal1 (SNF2 related chromatin remodeling ATPase like 1)
- Stk39 (serine/threonine kinase 39)
- Tnfaip2 (tumor necrosis factor, alpha-induced protein 2)
- Tns2 (tensin 2)
- Whamm (WAS protein homolog associated with actin, golgi membranes and microtubules)
